# akt

Organism: Homo sapiens
Source: Harmonizome dataset Phosphosite Textmining Biological Term Annotations
Set type: biological term
Association: protein-biological term associations by occurrence of biological term in abstracts of publications describing phosphosite on protein
Measurement: association by text-mining

Genes (383):
ACACA, ACACB, ACAP1, ACIN1, ACLY, ADAM17, ADRB2, AFAP1L2, AGAP2, AGTR1, AKT1, AKT1S1, AKT2, AKT3, ALYREF, ANKRD2, APPL1, AR, ARAF, ARFIP2, ARHGAP22, ATF2, ATM, ATXN1, AVPR2,
BAD, BAX, BCAR1, BCL2, BCL2L1, BCL2L11, BCL3, BCR, BECN1, BEX1, BIRC5, BMI1, BMX, BRAF, BRCA1, BTK, CA9, CAMK1, CAMK2A, CASP9, CBL, CBY1, CC2D1A, CCDC88A, CCKBR,
CCND1, CD19, CD5, CD79A, CDC25B, CDC37, CDCA7, CDK1, CDK2, CDK7, CDKN1A, CDKN1B, CDKN1C, CEBPB, CELF1, CEP250, CFL1, CHEK1, CHEK2, CHUK, CLK2, COPS6, CREB1, CREBBP, CRK,
CRTC2, CSF1R, CSF2RB, CSNK1D, CTNNB1, CYTH3, DAB1, DDR1, DEPTOR, DLC1, DNAJC5, DOCK6, DOK1, DPYSL2, EDC3, EEF2, EGFR, EIF2AK3, EIF2S1, EIF4E, EIF4EBP1, ELK1, EP300, EPHA2, EPOR,
ERBB2, ERBB3, ERBB4, ERG, ESR1, ESR2, ETS2, EXOC4, EZH2, EZR, FANCA, FBXW8, FHIT, FLII, FLNC, FLT1, FLT3, FLT4, FOXA2, FOXG1, FOXO1, FOXO3, FOXO4, G6PD, GAB1,
GAB2, GABRB2, GAP43, GAPDH, GATA1, GATA2, GFPT1, GJA1, GOLGA3, GP1BA, GRB10, GRB7, GRIN1, GSK3A, GSK3B, GYS1, H2AX, H2BC3, H3-3B, H3C1, HDAC6, HJURP, HK2, HMOX1, HNRNPA1,
HSP90AA1, HSPB1, HTRA2, HTT, IFI16, IGF1R, IKBKB, IL21R, IL2RB, ILF3, INPP5D, INPPL1, INSR, IP6K2, IRAK1, IRF3, IRS1, IRS2, ITGB3, ITPR1, JAK2, JUN, KAT6A, KCNH2, KDR,
KHSRP, KIT, LAT, LEPR, LIPE, LMNA, LPXN, LRP6, LTB4R2, MAP2K1, MAP2K2, MAP2K4, MAP3K11, MAP3K5, MAP3K8, MAPK1, MAPK10, MAPK14, MAPK3, MAPK7, MAPK8, MAPK9, MAPKAP1, MAPKAPK2, MAPT,
MCL1, MDM2, MDM4, MET, MME, MPL, MTOR, MUC1, MXD1, MYC, MYD88, MYO5A, NCF1, NCOA3, NCOR1, NDFIP2, NDRG1, NDRG2, NEDD4L, NF2, NFKB2, NFKBIA, NIBAN1, NOS1, NOS3,
NPHS1, NR4A1, NTRK1, NTRK2, NUAK1, NYAP2, OSBPL9, PA2G4, PACS2, PAK1, PAK2, PAK3, PALLD, PAWR, PDCD4, PDE3B, PDGFRA, PDGFRB, PDPK1, PDX1, PEA15, PELP1, PGRMC1, PHB1, PHB2,
PHF20, PHLPP1, PIK3AP1, PIK3R1, PIK3R2, PIKFYVE, PKM, PKMYT1, PLA2G4A, PLCG1, PLD2, PLN, PPARG, PPARGC1A, PPP1CA, PPP1R12A, PPP1R1B, PPP2CA, PPP2R5A, PPP2R5B, PPP2R5C, PRKAA1, PRKAA2, PRKAB1, PRKACA,
PRKCA, PRKCB, PRKCD, PRKCQ, PRKCZ, PRKD1, PRKDC, PRPF19, PRPH, PTEN, PTK2, PTK2B, PTK6, PTPN1, PTPN11, PTPN6, PXN, RAC1, RACK1, RAF1, RALGAPA2, RANBP3, RAP1B, RARA, RARG,
RB1, RBL2, RBM5, RELA, RET, RGCC, RICTOR, RNF11, RPS3, RPS6, RPS6KA1, RPS6KB1, RPS6KB2, RPTOR, RUNX2, S1PR1, SFN, SGK1, SH2B2, SH3BP4, SH3RF1, SHC1, SHC3, SIK2, SKI,
SLAMF1, SLC9A1, SLC9A3, SMAD2, SMAD3, SOX2, SP1, SPI1, SPRY2, SRC, SRPK1, SRPK2, SRSF1, SRSF5, SSB, STAT1, STAT3, STAT5A, STAT5B, STK11, STK3, STK38, STK38L, STK4, STXBP4,
STYK1, SYK, SYTL1, TAL1, TBC1D1, TBC1D4, TCF3, TEK, TERF1, TERT, TGFBR1, TGM2, THOC5, TIE1, TJP2, TNK2, TOPBP1, TP53, TP53RK, TSC2, TTC3, ULK1, USP4, VASP, VCP,
VIM, WEE1, WNK1, XIAP, YAP1, YBX1, YWHAZ, ZYX
